# TCFL5 (transcription factor like 5)

Organism: Homo sapiens
Source: ChEA3 tissue library, hematopoietic
Content: genes co-expressed with the factor in samples of this tissue

Co-expressed genes (300):
CTB-164L20.1, RP11-141C7.5, ZNF117, NFS1, RP11-106D4.3, DEUP1, IFIT5, RP11-35N6.6, ANTXRLP1, EIF4E, RP11-257K9.8, PLCH1, CACNB1, NUDT19P3, ZSCAN18, ANTXRL, KCNJ13, AP5M1, IMMT, RP11-321E2.8, PRAMEF19, RP11-267D19.2, RP11-45J1.1, MICAL1, RP11-1012A1.4,
AGPAT3, FAIM, CCDC192, ISCA1P6, MIA, EIF2B4, RFX5, CASP3P1, AKR1B1P6, FAM32BP, FAM216B, EIF4EP5, PLGLB2, EZH2P1, RP4-533D7.3, ELL2P1, ZKSCAN3, ATP6V1C2, CH17-13I23.1, RP11-242C24.3, EIF4EBP3, ISCA1P1, ARPP21, BTF3P12, INVS,
PSMG4, SPTLC1P1, RCAN3, SH3GL1, COL9A3, RP11-446P9.1, RP11-43F13.1, TMEM243, PMPCB, CASP3, ZNF154, EIF4EP3, FMO10P, TBCCD1, IMMTP1, CHCHD3P1, VPS53, CHCHD3, GSDMC, UBE2Q2P2, FUNDC2, PDXDC2P, SAMD9L, TRAV8-2, WFDC3,
RP4-614C10.3, LEF1, RCN1P2, DDAH2, CCDC88C, RP11-321E2.2, KMT2A, WDFY4, EZH2, DR1, TAF9BP2, GRID1, PIDD1, UTP3, TMA16P1, ELK4, BBS2, MYRIP, CSGALNACT1, TENT4B, TIA1, RP1-309K20.6, ANKRD65, ACBD6, RP4-800M22.2,
CICP12, PIGP, PCDHA5, ENTPD4, ZNF33A, ADAM1B, MTCH1, NKX2-2, OSGIN1, ACTR6, ABHD3, PGA3, C3orf49, CD38, ANGPT4, PGAM1P5, DCTN6, EIF5AL1, SYNC, CCDC74A, RP11-814E24.1, ISCA1P3, RP11-398J16.1, ADAMTS17, PMAIP1,
RP11-454F8.2, HSD17B11, SNX3, SYT11, CTD-2561J22.1, ATP6V1G1, ARLN, LONRF2, SRSF10P1, RP11-112N19.1, MRPL44, TRHDE, FOXL2NB, LBH, ENPP5, GTF2IRD1, TUBA3GP, RPL7P30, ACTR6P1, TP53AIP1, CC2D2B, GPATCH2L, RP11-483E23.2, OR2S1P, RALBP1,
RP11-77H9.1, RP11-438P9.1, ACTL7B, RAB11FIP3, GAREM2, PFDN4, CYP4B1, ZIK1P1, SYNPO2L, HOATZ, ADGRD2, RNMT, PAG1, BRSK1, CHGB, PSMB1, ZNF320, RGPD2, ELP2, FRMPD1, GRAMD2A, ZNF962P, NPM1P30, CDC42SE2, PLXNA3,
EPHA3, XIAP, TAFA2, CA11, PLA2G4C, RP11-347J14.4, ZNF263, SV2C, FANCD2OS, ST8SIA3, NPM1P32, LINC01347, TANGO6, MYO18B, SRSF2, AC006028.11, ERVFRD-1, ZBTB7C, IWS1, SIX4, STMN4, RP11-484D2.3, ATP6V1G1P6, RP5-1053E7.3, LIN54,
PLA2G10, FZD4, EEIG1, RP11-568J23.1, RP1-102G20.2, RP11-646I6.3, AC012493.1, LINC00933, ATP5F1CP1, AC005752.10, STRN, ABCB8, FAUP1, DZANK1, RP11-54J7.2, AP000859.4, RP13-157F18.2, SLC9B1, MAFK, CDY11P, RP11-443C10.3, RP5-884M20.4, AP001425.14, OR2P1P, RPL10AP5,
ZNHIT1, RPGR, RP13-225O21.5, OR2H1, LL22NC03-24A12.8, NDUFS5P6, SPACA1, RP11-799D4.1, OR7E85P, HMGN2P4, FRMPD2B, HMGN3, CEP70, NPM1P22, CTC-518B2.8, HACE1, NPM1P42, XKR9, HNRNPA1P74, ATP5F1C, TCP11X2, RPL31P41, A1BG, GTF2IP12, RP11-613H2.2,
RP11-357J22.1, MTCO2P15, FAM241A, CA6, VTA1P1, HMGB1P39, GLB1L2, CYP4V2, CTD-2503O16.3, MME, TPST2P1, BRS3, RP11-42L13.3, ABHD17AP9, DDX3P3, ATP6V1G1P3, ADH7, LGALS17A, VEZT, IPO5P1, FOXE3, ANKRD40, CCDC157, RP3-431C21.1, NRP1,
DSTNP2, TM6SF2, SIGLEC11, RHBDD3, IKBKB, AC023491.2, OR10J4, ENPP3, GAGE12E, SPAAR, SLC35A3, CNN3, COMMD10, SEC14L5, RP11-432I13.6, GREB1, RAB22A, CEP78, FOXD2, KRTAP10-3, CDH15, ADCY6, KRT42P, FUT9, MAGEA5P
